Bartter disease type 3
Homo sapiens, GenCC gene-disease validity submissions

Identifier: MONDO:0011822

Genes (1):
- CLCNKB (chloride voltage-gated channel Kb): strong (autosomal recessive, Labcorp Genetics (formerly Invitae)) PMID:219362 PMID:282762; supportive (autosomal recessive, Orphanet) PMID:17622951 PMID:24058621; definitive (autosomal recessive, Natera)
